Organism: Homo sapiens
Source: Harmonizome dataset CCLE Cell Line Gene CNV Profiles
Set type: cell line
Association: gene-cell line associations by copy number variation of gene across cell lines
Measurement: copy number variation by microarray

High copy number (18):
- STXBP5-AS1 (STXBP5 antisense RNA 1)
- BEND3P3 (BEN domain containing 3 pseudogene 3)
- AR (androgen receptor)
- OR2T35 (olfactory receptor family 2 subfamily T member 35 (gene/pseudogene))
- BORCS5 (BLOC-1 related complex subunit 5)
- MGAT4C (MGAT4 family member C)
- ATXN1 (ataxin 1)
- WWOX (WW domain containing oxidoreductase)
- PRSS48 (serine protease 48)
- FHIP1A (FHF complex subunit HOOK interacting protein 1A)
- SNORD73A (small nucleolar RNA, C/D box 73A)
- SH3D19 (SH3 domain containing 19)
- RPS3A (ribosomal protein S3A)
- CTSLP2 (cathepsin L pseudogene 2)
- RGPD4 (RANBP2 like and GRIP domain containing 4)
- PTCH1 (patched 1)
- CHRM3 (cholinergic receptor muscarinic 3)
- MIR548I3 (microRNA 548i-3)

Low copy number (377):
SEC22A, PDK1, DLX2, SLC25A12, IFT70B, MIR3128, NFE2L2, RBM45, IFT70A, HNRNPA3, CBR3-AS1, LINC01305, SP9, CIRSR, SCRN3, HOXD3, MIR10B, HOXD1, HOXD4, HAGLR, LINC01116, MIR1246, GALNT7, RAPGEF4-AS1, CDCA7,
MAP3K20-AS1, CFAP210, PHOSPHO2, PPIG, KLHL23, SSB, METTL5, DCAF17, METTL8, GORASP2, DYNC1I2, GAD1, SCN7A, UBR3, SP5, LINC01124, ERLEC1, CHAC2, ASB3, GCG, FAP, DPP4, GCA, SP3, TRABD2A,
AGPS, PRKRA, PROC, MAP3K2, MIR4783, CYP27C1, CHRNA1, IWS1, LIMS2, GPR17, MYO7B, POLR2D, SAP130, AMMECR1L, SFT2D3, HOXD-AS2, HOXD12, HOXD11, HOXD9, HOXD8, HOXD10, HOXD13, EVX2, OLA1, ATP5MC3,
MIR933, ATF2, MTX2, MAP3K20, B3GALT1, CERS6-AS1, BBS5, KLHL41, FASTKD1, SPC25, DHRS9, PHOSPHO2-KLHL23, DLX1, HAT1, LOC100506124, TTC21B, TTC21B-AS1, METAP1D, RETSAT, DDX18, INSIG2, MSTO1, EN1, LYPLAL1-AS1, TMEM37,
DBI, TMEM185B, TFCP2L1, PTPN4, TSN, C1QL2, TMEM177, CFAP221, RNU4ATAC, NIFK, YY1AP1, GPD2, NR4A2, ERMN, ACVR1, GPR75-ASB3, IFIH1, PSMD14, PTPN18, VMA22, IMP4, LOC389033, CCDC74B, SMPD4, MED15P9,
MIR663B, PDE11A, LOC100130691, ERCC3, WIPF1, UGGT1, WDR33, LNPK, GPR155, CHN1, G6PC2, C2orf76, HS6ST1, TFF1, TMPRSS3, TFF2, ANKRD30BL, UPP2, ADGRA3, CCDC93, TTN, AGL, SNORA70F, SCN2A, LINC01101,
INHBB, EPB41L5, RSPH1, POTEF, MIR4785, PRDM12, ACVR1C, CYTIP, WDSUB1, SLC4A10, LOC440910, CCDC74A, POTEE, GPR148, RAB6D, LINC01120, LINC03124, FAR2P2, TUBA3D, LOC401010, FAM168B, PLEKHB2, ARHGEF4, AMER3, RAB6C,
CYBRD1, LOC388942, LINC02898, MIR3679, LOC728819, DYNC2LI1, TLK1, ITGA6, GALNT3, PDGFD, TFF3, ACMSD, CCNT2, CCNT2-AS1, MAP3K19, SCN3A, GRB14, SLC38A11, ZFP36L2, LINC01126, HAAO, MTA3, OXER1, COX7A2L, CLASP1,
RALB, YY1P2, MIR4774, GALNT5, LOC100144595, ARL6IP6, PKDCC, MARCHF7, CD302, TBR1, CCDC148-AS1, MIR4784, MZT2A, CALM2, TMEM247, CRIPT, LINC01118, ATP6V1E2, PIGF, RHOQ, MCFD2, LINC01119, RAB6C-AS1, ABCG5, NOSTRIN,
UMODL1-AS1, LOC100507600, DARS1, CXCR4, SIX3, SIX2, SLC3A1, PPM1B, LRPPRC, LINC01121, RAB3GAP1, MARCO, NXPH2, COBLL1, SPOPL, SCTR, FIGN, MIR128-1, KCNG3, PPP1R21, FOXN2, STON1, LHCGR, STPG4, KIF5C,
FUBP3, STAM2, RPRM, RIF1, MIR4773-1, NMI, MIR4773-2, RBM43, ARL5A, TNFAIP6, KCNH7, CDRT15P3, EPCAM, MIR559, ZBTB21, ZNF295-AS1, KYNU, GYPC, MCM6, LCT, PREPL, STEAP3, MMADHC, RND3, EPC2,
FBXO11, MSH6, ITGB6, SOCS5, SCN1A, ABCG8, RAPGEF4, CCDC148, UBXN4, HNMT, NIFK-AS1, SLC37A1, LY75, RBMS1, LY75-CD302, FAR2P1, SCN9A, STK39, PLEKHH2, PABPC1P2, MIR548AD, PKP4, LYPD6, LYPD1, SORCS1,
TANK, CCDC141, PRPF40A, KCNK12, TTC7A, QTMAN, XIRP2, ABCG1, SRBD1, EML4, ZRANB3, PLA2R1, FMNL2, BAZ2B, ACVR2A, DAPL1, ORC4, TBXT, ARL17A, KCNJ3, SFT2D1, PRR18, MPC1, LOC100289495, MIR1913,
NSFP1, OSBPL6, ABCB11, LRP2, CSRNP3, AGPAT4, UBASH3A, MSH2, RPS6KA2-IT1, TEX41, CACNB4, CDK11A, CDK11B, SLC35E2A, EPAS1, UMODL1, ERBIN, FSHR, GLI2, R3HDM1, CYP4F30P, SREK1, ARHGAP15, MZT2B, CFC1,
CTNNA2, RAB31, STON1-GTF2A1L, GTF2A1L, DAP3, MSTO2P, TMEM163, CAMKMT, THBS2, LARGE1, LYPD6B, DPP10, THADA, LOC150776, MYO3B, TUBA3E, TTC7B, NME7, ACTN2, NEB, MTG1, CBR4, HPF1, SH3RF1, GPR39,
MGAT5, AADAT

Set: 22RV1
Human prostate carcinoma cell line; derived from a human prostate carcinoma xenograft (CWR22R) that was serially propagated in nude mice after castration-induced regression and relapse of the parental, androgen-dependent CWR22 xenograft. (BRENDA Tissue and Enzyme Source Ontology, BTO_0002999)
